pilavapadin
Homo sapiens, Probes & Drugs

Targets (9):
- LATS2 (large tumor suppressor kinase 2): biochemical pActivity 6.18
- GAK (cyclin G associated kinase): biochemical pActivity 6.1
- AAK1 (AP2 associated kinase 1): inhibitor; biochemical pActivity 8.7; cellular pActivity 8.7
- CIT (citron rho-interacting serine/threonine kinase): biochemical pActivity 6.39
- MKNK1 (MAPK interacting serine/threonine kinase 1): biochemical pActivity 6.8
- BMP2K (BMP2 inducible kinase): biochemical pActivity 5.72
- SLC6A2 (solute carrier family 6 member 2): biochemical pActivity 6.41
- KCNH2 (potassium voltage-gated channel subfamily H member 2): biochemical pActivity 5.66
- ABCG2 (ATP binding cassette subfamily G member 2 (JR blood group)): biochemical pActivity 5.27
